Organism: Mus musculus
Source: Enrichr library KOMP2 Mouse Phenotypes 2022
Set type: genes associated with a phenotype
Resource: https://www.mousephenotype.org/

Genes (123):
Arhgef4 Setd1a Myzap Ptcd3 Abhd14a Rbpj Setd1b Cyp27a1 Tnks Nab2 Enc1 Tmem203 Dcun1d3 Ahrr Ywhab Cyfip1 Cdk12 Pcsk9 Dync1i2 Trim8 Etv6 Elmod1 Slc38a2 Vil1 Slc29a3
Pcsk5 Abcb4 Tmc6 Palm Cenpo Dbnl Bcorl1 Nrxn1 Smc5 Vangl2 Krtap17-1 Atp11a Rpia Rab3gap2 Rab36 Pepd Tnip1 Tex261 Rad1 Acsl5 Tial1 Pgam5 Cracdl Slc16a2 Sgo1
Sec24a Ctsa Fam117b Dusp26 Bhlhe40 Spns2 Sec16b Krt7 Tuft1 Angptl3 Baz1b Pcdhb13 Gda Gpr146 Pkn2 Ngdn Susd6 Cbx6 Nsf Hspb6 C2cd4b Tmod1 Mysm1 Dlg2 Kics2
Cenph Camsap3 Rnf10 Dscc1 Emcn Atg4b Sidt2 Tmem42 Nucks1 Dusp16 Pnpt1 Atad3a Pex3 Tcf7l1 Atad2b Wdtc1 Rundc1 Col18a1 Rnf180 Rhbdf2 Lactb Dnajc10 Gc Dym Sar1b
Ldha Trim56 Kat2b Prkd3 Dbn1 Ube3b Dusp7 Ndufs3 Akap9 Rhd Ttc28 Prkab1 Far2 Wrap53 Sik3 Fbf1 Hr Becn1 Dennd5b Sag Il2ra Apoc4 Elk4

Set: Decreased Circulating HDL Cholesterol Level (MP:0000186)
